Hepatitis B virus adw2/Rutter/1979: curated Gene Ontology annotations
Source: UniProt-GOA
Evidence codes: EXP inferred from experiment; IPI physical interaction

protein binding (molecular function, GO:0005515)
- X (Protein X): enables, IPI with UniProtKB:Q8IUQ4 PMID:21878328

host cell cytoplasm (cellular component, GO:0030430)
- C (Capsid protein): located in, EXP PMID:3006057
- X: located in, EXP PMID:9572486; located in, EXP PMID:11468725; located in, EXP PMID:7588604

host cell mitochondrion (cellular component, GO:0033650)
- X: located in, EXP PMID:11257193

host cell nucleus (cellular component, GO:0042025)
- X: located in, EXP PMID:9572486; located in, EXP PMID:7588604; located in, EXP PMID:11468725
